microRNA set: Infertility male
Species: Homo sapiens
Database: miEAA, MNDR precursor

microRNAs (405):
hsa-let-7d, hsa-let-7g, hsa-let-7i, hsa-mir-100, hsa-mir-106a, hsa-mir-106b, hsa-mir-107, hsa-mir-10a, hsa-mir-10b, hsa-mir-1179, hsa-mir-1180, hsa-mir-1181, hsa-mir-1183, hsa-mir-1202, hsa-mir-1207, hsa-mir-1224, hsa-mir-1227, hsa-mir-1228, hsa-mir-1229, hsa-mir-1231, hsa-mir-1234, hsa-mir-1236, hsa-mir-1245a, hsa-mir-1245b, hsa-mir-1246,
hsa-mir-1247, hsa-mir-1249, hsa-mir-1256, hsa-mir-1258, hsa-mir-125a, hsa-mir-126, hsa-mir-1260a, hsa-mir-1266, hsa-mir-127, hsa-mir-1271, hsa-mir-1273c, hsa-mir-1275, hsa-mir-1286, hsa-mir-1287, hsa-mir-1290, hsa-mir-1293, hsa-mir-1296, hsa-mir-1297, hsa-mir-1299, hsa-mir-1301, hsa-mir-1303, hsa-mir-1305, hsa-mir-130a, hsa-mir-130b, hsa-mir-132,
hsa-mir-1322, hsa-mir-1323, hsa-mir-134, hsa-mir-135b, hsa-mir-136, hsa-mir-137, hsa-mir-139, hsa-mir-140, hsa-mir-141, hsa-mir-142, hsa-mir-143, hsa-mir-144, hsa-mir-145, hsa-mir-1469, hsa-mir-146a, hsa-mir-1471, hsa-mir-147a, hsa-mir-147b, hsa-mir-148a, hsa-mir-148b, hsa-mir-149, hsa-mir-150, hsa-mir-151a, hsa-mir-151b, hsa-mir-152,
hsa-mir-154, hsa-mir-155, hsa-mir-15a, hsa-mir-15b, hsa-mir-17, hsa-mir-181c, hsa-mir-181d, hsa-mir-182, hsa-mir-1827, hsa-mir-183, hsa-mir-184, hsa-mir-185, hsa-mir-186, hsa-mir-187, hsa-mir-188, hsa-mir-18a, hsa-mir-18b, hsa-mir-1909, hsa-mir-190a, hsa-mir-190b, hsa-mir-191, hsa-mir-1915, hsa-mir-192, hsa-mir-193a, hsa-mir-193b,
hsa-mir-195, hsa-mir-196b, hsa-mir-197, hsa-mir-198, hsa-mir-199b, hsa-mir-19a, hsa-mir-200a, hsa-mir-200b, hsa-mir-200c, hsa-mir-202, hsa-mir-204, hsa-mir-205, hsa-mir-208a, hsa-mir-208b, hsa-mir-20a, hsa-mir-20b, hsa-mir-21, hsa-mir-210, hsa-mir-211, hsa-mir-2110, hsa-mir-212, hsa-mir-214, hsa-mir-215, hsa-mir-216a, hsa-mir-216b,
hsa-mir-217, hsa-mir-22, hsa-mir-221, hsa-mir-222, hsa-mir-223, hsa-mir-224, hsa-mir-2355, hsa-mir-23a, hsa-mir-23b, hsa-mir-25, hsa-mir-26b, hsa-mir-27a, hsa-mir-27b, hsa-mir-28, hsa-mir-2861, hsa-mir-296, hsa-mir-297, hsa-mir-298, hsa-mir-299, hsa-mir-29a, hsa-mir-29c, hsa-mir-300, hsa-mir-301a, hsa-mir-301b, hsa-mir-302a,
hsa-mir-302b, hsa-mir-302c, hsa-mir-302d, hsa-mir-302e, hsa-mir-302f, hsa-mir-30a, hsa-mir-30b, hsa-mir-30d, hsa-mir-30e, hsa-mir-31, hsa-mir-3148, hsa-mir-3151, hsa-mir-3163, hsa-mir-3186, hsa-mir-3196, hsa-mir-32, hsa-mir-320a, hsa-mir-320e, hsa-mir-323a, hsa-mir-323b, hsa-mir-324, hsa-mir-325, hsa-mir-326, hsa-mir-328, hsa-mir-330,
hsa-mir-331, hsa-mir-335, hsa-mir-337, hsa-mir-338, hsa-mir-339, hsa-mir-33a, hsa-mir-33b, hsa-mir-340, hsa-mir-342, hsa-mir-345, hsa-mir-346, hsa-mir-34a, hsa-mir-34b, hsa-mir-361, hsa-mir-362, hsa-mir-363, hsa-mir-365a, hsa-mir-365b, hsa-mir-367, hsa-mir-369, hsa-mir-370, hsa-mir-371a, hsa-mir-372, hsa-mir-373, hsa-mir-374a,
hsa-mir-376b, hsa-mir-376c, hsa-mir-377, hsa-mir-378a, hsa-mir-378b, hsa-mir-378c, hsa-mir-378e, hsa-mir-378f, hsa-mir-378g, hsa-mir-378h, hsa-mir-378i, hsa-mir-379, hsa-mir-381, hsa-mir-382, hsa-mir-383, hsa-mir-384, hsa-mir-3940, hsa-mir-409, hsa-mir-410, hsa-mir-411, hsa-mir-421, hsa-mir-422a, hsa-mir-423, hsa-mir-424, hsa-mir-425,
hsa-mir-4257, hsa-mir-429, hsa-mir-4306, hsa-mir-431, hsa-mir-432, hsa-mir-433, hsa-mir-448, hsa-mir-449a, hsa-mir-449b, hsa-mir-449c, hsa-mir-450b, hsa-mir-451a, hsa-mir-451b, hsa-mir-452, hsa-mir-454, hsa-mir-455, hsa-mir-483, hsa-mir-484, hsa-mir-485, hsa-mir-487a, hsa-mir-487b, hsa-mir-488, hsa-mir-489, hsa-mir-490, hsa-mir-491,
hsa-mir-492, hsa-mir-493, hsa-mir-494, hsa-mir-495, hsa-mir-497, hsa-mir-498, hsa-mir-499a, hsa-mir-499b, hsa-mir-500a, hsa-mir-500b, hsa-mir-501, hsa-mir-502, hsa-mir-503, hsa-mir-504, hsa-mir-505, hsa-mir-506, hsa-mir-507, hsa-mir-508, hsa-mir-510, hsa-mir-511, hsa-mir-513b, hsa-mir-513c, hsa-mir-517a, hsa-mir-517c, hsa-mir-518b,
hsa-mir-518c, hsa-mir-518e, hsa-mir-518f, hsa-mir-519b, hsa-mir-519c, hsa-mir-519d, hsa-mir-519e, hsa-mir-520a, hsa-mir-520b, hsa-mir-520c, hsa-mir-520d, hsa-mir-520e, hsa-mir-520f, hsa-mir-520g, hsa-mir-520h, hsa-mir-522, hsa-mir-523, hsa-mir-524, hsa-mir-525, hsa-mir-526b, hsa-mir-527, hsa-mir-532, hsa-mir-539, hsa-mir-542, hsa-mir-544a,
hsa-mir-544b, hsa-mir-545, hsa-mir-548b, hsa-mir-548c, hsa-mir-551a, hsa-mir-552, hsa-mir-557, hsa-mir-561, hsa-mir-564, hsa-mir-567, hsa-mir-569, hsa-mir-570, hsa-mir-571, hsa-mir-572, hsa-mir-574, hsa-mir-575, hsa-mir-577, hsa-mir-582, hsa-mir-583, hsa-mir-584, hsa-mir-589, hsa-mir-590, hsa-mir-591, hsa-mir-592, hsa-mir-593,
hsa-mir-595, hsa-mir-596, hsa-mir-598, hsa-mir-599, hsa-mir-600, hsa-mir-601, hsa-mir-602, hsa-mir-603, hsa-mir-605, hsa-mir-608, hsa-mir-610, hsa-mir-611, hsa-mir-612, hsa-mir-614, hsa-mir-615, hsa-mir-616, hsa-mir-617, hsa-mir-619, hsa-mir-621, hsa-mir-622, hsa-mir-624, hsa-mir-625, hsa-mir-627, hsa-mir-628, hsa-mir-629,
hsa-mir-630, hsa-mir-632, hsa-mir-633, hsa-mir-635, hsa-mir-636, hsa-mir-637, hsa-mir-638, hsa-mir-640, hsa-mir-641, hsa-mir-642a, hsa-mir-642b, hsa-mir-646, hsa-mir-647, hsa-mir-648, hsa-mir-650, hsa-mir-652, hsa-mir-654, hsa-mir-655, hsa-mir-657, hsa-mir-658, hsa-mir-659, hsa-mir-660, hsa-mir-661, hsa-mir-662, hsa-mir-663a,
hsa-mir-663b, hsa-mir-668, hsa-mir-671, hsa-mir-675, hsa-mir-708, hsa-mir-711, hsa-mir-718, hsa-mir-744, hsa-mir-758, hsa-mir-760, hsa-mir-765, hsa-mir-766, hsa-mir-767, hsa-mir-769, hsa-mir-873, hsa-mir-874, hsa-mir-885, hsa-mir-922, hsa-mir-92b, hsa-mir-93, hsa-mir-933, hsa-mir-935, hsa-mir-938, hsa-mir-942, hsa-mir-944,
hsa-mir-95, hsa-mir-96, hsa-mir-98, hsa-mir-99a, hsa-mir-99b
